Organism: Homo sapiens
Source: Harmonizome dataset GeneRIF Biological Term Annotations
Set type: biological term
Association: gene-biological term associations from literature-supported statements describing functions of genes
Measurement: association by literature curation

Genes (17):
- ADD1 (adducin 1)
- CFTR (CF transmembrane conductance regulator)
- CYP2D6 (cytochrome P450 family 2 subfamily D member 6 (gene/pseudogene))
- GJB2 (gap junction protein beta 2)
- GJB6 (gap junction protein beta 6)
- HBB (hemoglobin subunit beta)
- HLA-DQB1 (major histocompatibility complex, class II, DQ beta 1)
- HLA-DRB1 (major histocompatibility complex, class II, DR beta 1)
- HMBS (hydroxymethylbilane synthase)
- HPS1 (HPS1 biogenesis of lysosomal organelles complex 3 subunit 1)
- HPS4 (HPS4 biogenesis of lysosomal organelles complex 3 subunit 2)
- HPS5 (HPS5 biogenesis of lysosomal organelles complex 2 subunit 2)
- IL32 (interleukin 32)
- RNASEL (ribonuclease L)
- RPSA (ribosomal protein SA)
- SAT1 (spermidine/spermine N1-acetyltransferase 1)
- STAT1 (signal transducer and activator of transcription 1)

Gene set: venezuelan
